Organism: Rattus norvegicus
Source: Gene Ontology annotations
Aspect: molecular function
Evidence codes: IBA biological aspect of ancestor; IDA direct assay; IEA electronic annotation; ISO sequence orthology

Genes annotated directly (2):
- Lpl: enables, IDA PMID:11788374; IDA PMID:12551943; IDA PMID:21569266; IEA; 2 more
- Lipg: enables, IEA; IBA

Genes annotated directly: enables, IBA (5):
- Dagla
- Lipc
- Pnlip
- Pnliprp1 (pancreatic lipase-related protein 1)
- Pnliprp2

GO term: lipoprotein lipase activity
Catalysis of the reaction: triacylglycerol + H2O = diacylglycerol + a carboxylate, where the triacylglycerol is part of a lipoprotein. May also hydrolyze diacylglycerol and phospholipids present in lipoproteins.
Identifier: GO:0004465
Parent terms: is a triacylglycerol lipase activity
